Gene list: RARA human tf ARCHS4 coexpression
Species: Homo sapiens
Database: Enrichr library ARCHS4 TFs Coexp
Set type: genes whose expression correlates most with the named gene across public RNA-seq samples
Resource: http://amp.pharm.mssm.edu/archs4

Genes (299):
ABCA7 ABTB1 AC018755.18 ADAM8 ADGRE3 ADGRE5 ADGRG3 AKNA ALOX5 AMPD2 ANAPC2 ANXA11 AP2A1 AP5B1 APBB1IP APOBEC3A AQP9 ARAP1 ARHGAP27 ARHGAP30 ARHGAP4 ARHGAP45 ARHGAP9 ARHGEF1 ARRB2
ATG16L2 ATG2A ATP2A3 BCL3 BCL6 C10orf105 C19orf38 C5AR1 CAMTA2 CCDC88B CCR3 CD300LB CDC42SE1 CEACAM3 CEBPB CFP CHST15 CLASRP CLEC7A CORO1A CORO7 COTL1 CPPED1 CSF2RB CSF3R
CSK CSNK1G2 CTDSP1 CTSS CXCR1 CXCR2 CYBA CYBC1 CYTH1 CYTH4 DEF6 DENND3 DENND4B DGKZ DHX34 DNM2 DOK3 DPEP2 DYSF EFHD2 EHBP1L1 ELL EML3 EVI2B FAM157A
FBRS FCGR3A FCGR3B FCN1 FFAR2 FGD3 FGR FKBP8 FLOT2 FPR1 FPR2 FRAT1 FRAT2 GAB2 GAK GIMAP8 GLT1D1 GMIP GNAI2 GNB2 GPBAR1 GPSM3 GRK2 GRK6 GTF2IP20
HCK HCLS1 HDAC10 HK3 HLA-A HLA-B HLA-C HLA-E HRH2 ICAM3 IFITM2 IL17RA IL6R IMPDH1 ITGAX ITGB2 JAML KCNQ1 KDM6B KLF13 KLF2 LAPTM5 LFNG LILRA1 LILRA2
LILRA6 LILRB2 LILRB3 LIMD2 LIMK2 LITAF LLNLF-173C4.2 LRCH4 LRP10 LRRC25 LSP1 LST1 LYN MAP3K11 MAP3K3 MARK2 MBD6 MBOAT7 MCL1 MED15 MED25 MEFV MMP25 MNDA MOB3A
MPEG1 MRTFA MSRB1 MXD1 MYD88 MYO1F MYO9B NADK NBEAL2 NCF1 NCF1B NCF1C NCF2 NCF4 NFAM1 NLRC4 NLRP6 NOD2 OGFR OR52K3P OSCAR P2RY13 PACS1 PARVG PBX2
PHC2 PHF1 PHOSPHO1 PIK3CD PIK3R5 PILRA PITPNM1 PLCB2 PLEKHO2 PPM1M PPP1R12C PPP1R18 PPP1R9B PPP6R1 PREX1 PRKCD PRKD2 PRMT2IP PROK2 PSTPIP1 PTAFR PTPN6 PXN R3HDM4 RAB43
RASGRP2 RASGRP4 RASSF2 RASSF5 RELT REXO1 RGL2 RGS14 RGS19 RHOG RIN3 RIPOR2 RNF149 RNF166 RNF44 RNPEPL1 RP11-120K18.3 RP11-206L10.2 RP11-274B21.2 RP11-274B21.4 RP11-34P13.15 RP11-848G14.5 RP4-669L17.8 RPS6KA1 RXRA
S1PR4 SAP25 SBNO2 SECTM1 SELPLG SF1 SH3BP1 SH3BP2 SH3BP5L SHKBP1 SIGLEC14 SIGLEC5 SIGLEC9 SIPA1 SIRPB1 SIRPB2 SLC11A1 SLC12A9 SLC45A4 SLC46A2 SLC6A6 SMAP2 SPI1 STAT5B STAT6
STK40 STX11 STXBP2 SUN2 TBC1D10C TCIRG1 TEPSIN TFE3 TFEB TGFB1 THEMIS2 TLE3 TLR2 TLR8 TMEM127 TMEM259 TNFRSF10C TNFRSF14 TNFRSF1A TNFRSF1B TRAPPC14 TREM1 TRIM25 TSC22D4 TTC7A
TXNIP TYK2 TYMP TYROBP UBALD2 UBXN6 ULK1 UNC13D VASP VNN2 VSIR WAS WDTC1 WIPF1 XPO6 YPEL3 ZBTB7B ZDHHC18 ZMYND15 ZNF316 ZNF467 ZNF646 ZNF865 ZYX
